purine nucleobase transmembrane transport
Homo sapiens, Gene Ontology annotations

The process in which a purine nucleobase is transported across a membrane.

Identifier: GO:1904823
Parent terms: is a purine nucleobase transport; is a purine-containing compound transmembrane transport
Child terms with annotated genes: guanine transmembrane transport (4)
Aspect: biological process
Evidence codes: IDA direct assay; IEA electronic annotation; NAS non-traceable author statement

Genes annotated directly (7):
- SLC29A2 (solute carrier family 29 member 2): involved in, IDA PMID:16214850; IDA PMID:21795683
- SLC28A2 (solute carrier family 28 member 2): involved in, IDA (has target start location external side of plasma membrane; has end location cytoplasmic side of plasma membrane; has input guanosine; occurs in hepatocyte) PMID:22492015
- SLC29A3 (solute carrier family 29 member 3): involved in, IDA PMID:19164483
- SLC28A3 (solute carrier family 28 member 3): involved in, NAS PMID:22492015
- SLC29A1 (solute carrier family 29 member 1 (Augustine blood group)): involved in, IDA PMID:21795683
- SLC28A1 (solute carrier family 28 member 1): involved in, NAS PMID:22492015
- AQP9 (aquaporin 9): involved in, IEA

Further genes annotated to more specific terms (1):
SLC43A3
